Relations of Homo sapiens RBMXL2 in MSigDB transcription factor motif sets, through Pathway Commons

RBMXL2 has its expression controlled by AR; ESR1; FOXO4; RUNX2; SOX5.